# circadian behavior

Organism: Bos taurus
Source: Gene Ontology annotations
Aspect: biological process
Evidence codes: IBA biological aspect of ancestor; IEA electronic annotation; ISS sequence or structural similarity

The specific behavior of an organism that recurs with a regularity of approximately 24 hours.

Genes annotated directly (6):
- USP2 (ubiquitin specific peptidase 2): involved in, ISS
- GPR176 (G protein-coupled receptor 176): involved in, IEA
- GPR157 (G protein-coupled receptor 157): involved in, IEA
- C1H3orf70 (chromosome 1 C3orf70 homolog): involved in, ISS
- BTBD9 (BTB domain containing 9): involved in, IBA
- TP53 (tumor protein p53): involved in, ISS

Further genes annotated to more specific terms (8):
- BLOC1S6 (biogenesis of lysosomal organelles complex 1 subunit 6)
- CIART (circadian associated repressor of transcription)
- EGR1 (early growth response 1)
- HCRTR2 (hypocretin receptor 2)
- ID2 (inhibitor of DNA binding 2)
- KCNMA1 (potassium calcium-activated channel subfamily M alpha 1)
- NCOA2 (nuclear receptor coactivator 2)
- PLN (phospholamban)

Identifier: GO:0048512
Synonyms: circadian rhythm behavior
Parent terms: is a rhythmic behavior; is a circadian rhythm
Child terms with annotated genes: circadian sleep/wake cycle process (2); circadian sleep/wake cycle (3); locomotor rhythm (7)
